Transcription factor: SIM2 (SIM bHLH transcription factor 2)
Species: Homo sapiens
Database: ChEA3, GTEx co-expression library
Content: the 300 genes whose expression follows the factor's most closely across GTEx samples

Co-expressed genes (300):
PAX9, ADH7, PITX1, TMPRSS11BNL, GBP6, CAPN14, TPRXL, ZNF185, UGT1A7, KRT13, S100A14, CSTB, IL1RN, S100A16, KRT4, CSTA, MAB21L4, PADI1, EPIST, TXNDC17, TTC9, TTC22, DSG1-AS1, TMPRSS4, MUC21,
RIPK4, TMPRSS11B, CYP4F29P, MPZL2, ALDH3A1, DSG3, CYSRT1, PRSS27, GPR78, MAL, ANXA1, TGM1, RABGGTA, A2ML1, RHCG, FTLP10, NMU, TTLL12, VSIG10L, TGM3, TXN, OTOP3, CRNN, KLK13, TMEM184A,
BARX2, SPRR3, RAET1L, LINC02487, DSC2, EVPLL, SACK1A, SMAGP, RNF223, EPHA1, CRABP2, EPHA2, CRYBG2, CYP4F35P, SERPINB13, S100A2, CAPN1, PPL, ZDHHC13, FAM135A, FABP5, ECM1, RAB10, TMEM40, MALL,
GIPC1, NAA20, CIMAP2, FUT6, MAL2, DYNAP, PROM2, TBX6, LINC00958, C1orf116, EDAR, ENDOU, KRT78, PRSS22, TRIM16, LYPD2, GSTP1, NIBAN2, ESPL1, TMPRSS11A, RAB25, ABTB3, USH1G, CNFN, EMP1,
ERO1A, AQP3, GJB2, GRHL3, RAET1E, FUT3, EPS8L1, SACK1H, LINC00330, GOLGA2P7, LY6D, KRT16P3, SOX15, PTK6, CALML3, OR7E14P, TMPRSS11E, THSD4, SPRR1A, C6orf132, FALEC, KLK10, CLCA2, LINC01269, EHF,
LINC02178, CRYBG1, EPS8L2, IL12A-AS1, ANKRD20A11P, N4BP3, FAM110C, TACSTD2, LRATD2, IQANK1, SAMD5, ADGRF1, MEAK7, SPRR2A, ESRP2, KRT15, FGFBP1, VPS4B, NHERF1, EPGN, FBXW10B, IL36A, RHOD, CRCT1, TMPRSS11GP,
THOC3, EPN3, SPINK5, ANAPC7, NFE2L2, LINC02538, ZBTB7C, TMOD3, SLC7A1, DMRTA2, RAET1G, HES2, MSGN1, LAD1, EVPL, CDCP1, RNF222, LPAR5, TMPRSS11F, SCRIB, SAMD9, KLK12, GRB7, PLD2, EYA2,
SERPINB1, RHOV, DUOXA1, SFN, PYM1, CLCA3P, CLIC3, PLEKHM1, CD164L2, PPP4R1, NLRX1, TMEM79, HOXB1, SCEL, SERPINB2, TMPRSS11D, WNK4, PIGN, SERPINB3, RAB27B, RELCH, GNA15, SPINT1, OR7E91P, SEMA4B,
C15orf62, GRPEL2, RBBP8NL, ZNRF1, GID8, ARK2N, FOXI2, DHRS1, FAR1, RCOR1, TP53I3, S100A8, LINC02323, GALE, CBR3, CPNE3, C19orf33, CCDC120, GJB6, SLK, PHACTR4, ABHD17C, FABP12, NCCRP1, PRRG4,
IGSF3, ACOX3, FZD10, GRHL1, NPEPPS, PLEKHN1, BMAL2, CASTOR1, RAP2B, ZNF823, GDPD3, SNX31, CBR3-AS1, KRT5, ZNF562, PRDM1, PLEKHA7, DTX2, CLINT1, TP53AIP1, MIR205HG, SIRT7, LINC01873, RASAL1, IGFL1,
NECTIN1, MAST4, SPNS2, FMO9P, TUBA1C, ZNF860, TICAM1, SSH3, MGST2, GPR157, SDCBP2, LYPD3, RHBDL2, SOWAHC, PGM2, CXCL17, USP6NL, SPRR2D, KLK11, ZSWIM4, BICDL2, ZNF503-AS1, ZBTB5, GOLPH3L, PKP3,
SPINK7, S100A10, CSTF2, SRD5A1, P2RY1, MAB21L3, ZNF431, CELSR1, PADI3, RALA, DIAPH2-AS1, SUSD4, CDKN2B, TICRR, MUC20, SCIN, SULT2B1, KCP, GBP1P1, FAABTP, TMC1, SPRR1B, FAM25A, RGS12, GSDMC
